Organism: Homo sapiens
Source: miEAA, miRWalk Pathways mature

microRNAs (39):
hsa-let-7b-5p hsa-let-7e-5p hsa-miR-1-3p hsa-miR-103a-3p hsa-miR-106b-5p hsa-miR-107 hsa-miR-122-5p hsa-miR-124-3p hsa-miR-125b-5p hsa-miR-132-3p hsa-miR-133a-3p hsa-miR-142-3p hsa-miR-145-5p hsa-miR-148b-3p hsa-miR-155-5p hsa-miR-16-5p hsa-miR-181a-5p hsa-miR-185-5p hsa-miR-193b-3p hsa-miR-196a-5p hsa-miR-197-3p hsa-miR-221-3p hsa-miR-26b-5p hsa-miR-27b-3p hsa-miR-296-3p
hsa-miR-30a-5p hsa-miR-335-5p hsa-miR-340-3p hsa-miR-340-5p hsa-miR-488-3p hsa-miR-488-5p hsa-miR-513a-3p hsa-miR-652-3p hsa-miR-7-5p hsa-miR-9-5p hsa-miR-92a-3p hsa-miR-92b-3p hsa-miR-96-5p hsa-miR-98-5p

microRNA set: hsa00980 Metabolism of xenobiotics by cytochrome P450
